Organism: Sus scrofa
Source: Gene Ontology annotations
Aspect: cellular component
Evidence codes: IBA biological aspect of ancestor; IEA electronic annotation

Genes annotated directly: located in, IEA (45):
LAMB1, ANG, COL28A1, COL4A3, EGFL6, LOXL2, VWA1, HMCN1, COL4A4, COL18A1, SPARCL1, LAMA3, NID1, COL4A5, FREM1, SMOC1, EFEMP2, SPARC, P3H2, COL17A1, HSPG2, COL4A6, LAMB2, FN1, ENTPD1,
TNC, ANXA2, COL5A1, ENTPD2, FBN1, FREM2, PAPLN, MEGF9, TIMP1, COL4A1, EFNA5, ADAMTS1, HMCN2, PXDN, LAMB4, COL4A2, TINAG, NTN4, SMOC2, LAMB3

Genes annotated directly: is active in, IBA | located in, IEA (16):
LAMC2, COL7A1, LAMA2, LAMA4, LAMA5, LAMC3, AGRN, AMTN, LAMC1, COL15A1, VWA2, CCDC80, DAG1, NID2, LAMA1, EGFLAM

Genes annotated directly: is active in, IBA (9):
A0A8W4FCZ3 COL16A1 COL22A1 COL24A1 COL9A3 MEGF11 NTN1 NTN3 NTN5

Further genes annotated to more specific terms (3):
- COL19A1 (collagen type XIX alpha 1 chain)
- FRAS1 (Fraser extracellular matrix complex subunit 1)
- NELL1 (neural EGFL like 1)

GO term: basement membrane
A collagen-containing extracellular matrix consisting of a thin layer of dense material found in various animal tissues interposed between the cells and the adjacent connective tissue. It consists of the basal lamina plus an associated layer of reticulin fibers.
Identifier: GO:0005604
Parent terms: is a extracellular matrix
Child terms with annotated genes: solid phase of basement membrane (23); gel phase of basement membrane (3)
